SLC43A1 (Homo sapiens): relations recorded in MSigDB transcription factor motif sets

SLC43A1 has its expression controlled by AR; ARNT; ELF2; ETS2; ETV4; MAX; MYC; MYCN; SP1; STAT6; TCF3.